Testotoxicosis
Homo sapiens, Harmonizome dataset DisGeNET Gene-Disease Associations

Link: https://www.disgenet.org/browser/0/1/0/C1504412
Set type: disease
Association: gene-disease associations curated from genetic association studies
Measurement: genetic association by data aggregation from genome-wide association and other genetic association studies

Genes (13):
- BRD2 (bromodomain containing 2)
- CD44 (CD44 molecule (IN blood group))
- CYP19A1 (cytochrome P450 family 19 subfamily A member 1)
- GNAS (GNAS complex locus)
- GNRH1 (gonadotropin releasing hormone 1)
- IGF1 (insulin like growth factor 1)
- KISS1R (KISS1 receptor)
- LHB (luteinizing hormone subunit beta)
- LHCGR (luteinizing hormone/choriogonadotropin receptor)
- MAS1 (MAS1 proto-oncogene, G protein-coupled receptor)
- MKRN3 (makorin ring finger protein 3)
- PTGS2 (prostaglandin-endoperoxide synthase 2)
- PTH (parathyroid hormone)
